GO term: glycine N-acyltransferase activity
Species: Mus musculus
Database: Gene Ontology annotations
Description: Catalysis of the reaction: acyl-CoA + glycine = CoA + N-acylglycine.
Identifier: GO:0047961
Parent terms: is a amino acid acyltransferase activity
Aspect: molecular function
Evidence codes: IBA biological aspect of ancestor; IDA direct assay; IEA electronic annotation; ISO sequence orthology; ISS sequence or structural similarity

Genes annotated directly (5):
- Glyat (glycine-N-acyltransferase): enables, IEA; ISS; IBA; ISO
- Baat (bile acid-Coenzyme A: amino acid N-acyltransferase): enables, IEA
- Glyatl3 (glycine-N-acyltransferase-like 3): enables, IDA PMID:27016726; IEA; IBA
- Keg1 (kidney expressed gene 1): enables, IEA
- Gm4952 (predicted gene 4952): enables, IEA; ISO
